Organism: Homo sapiens
Source: ChEA3 tissue library, lung
Content: genes co-expressed with the factor in samples of this tissue

Co-expressed genes (300):
NOL4, TMEM179, GSTM3P1, DUSP26, MARCHF11, NKX2-2, SEC11C, PSIP1, SEZ6L, AKIRIN1, VCX2, KLK12, BMP8B, HOXD10, GRP, DTX1, NDUFS5, KCNK16, C2CD4C, CT47A1, HES6, GCK, TRIT1, MTMR7, TRIM9,
STMN3, ASCL1, ACTL6B, DLX1, UBE2QL1, DLL3, HOXD9, KLK14, LHX2, OXCT2, ADCYAP1, PDX1, PODXL2, GLYATL3, BPIFA1, MCM3, LRRC26, HCN3, ISL1, CAMK2N2, LGALS7B, SCGN, PRR36, PPM1E, DDC,
KRT71, STMN1, PPIE, BMP8A, RET, ARHGAP33, KIF1A, KLHL14, TP73, GPR6, SOX1, MANEAL, NPW, HMGN2, VENTXP5, SYT4, MYCL, CHRNB2, HOXB8, TCEAL5, RIMBP2, PPID, CATSPERQ, RP3-422G23.4, NUP210,
CRMP1, PLEKHG4B, GPRIN1, RNF183, C1QL1, SSX1, CELSR3, FAM3B, HOXD3, RP11-385M4.2, RP11-322A17.1, HOXA10, LARGE2, CDK5R1, LHFPL4, RP11-58O3.1, TSPEAR, INA, CDH22, KIF5A, ADGRL1, MAPK8IP2, B4GALNT4, RP13-77O11.8, SSX15P,
SPMAP2, SEPTIN3, SH3GL2, TLX1, ST8SIA3, TAGLN3, HOXD11, SRRM3, ERO1B, DLGAP3, SYP, SBK1, GRIK3, RNF182, TMEM229A, TMEM121B, BEX1, CHGA, CELF3, LSM14B, PAQR4, CDK5R2, SCG3, ABCC8, USP41P,
GAL3ST3, KCNH3, PEX5L, AC016717.1, NPDC1, ELAVL4, ST18, FOXN4, TFF3, TMEM63C, SCAMP5, C1orf226, APLP1, MAZ, ENHO, INSM1, ANGPTL4, GOLGA7B, CYP26B1, CHRM4, CBX1, RBFOX1, HOXA9, RIMS3, BSN,
SRL, CBX2, RAB39A, BTBD17, FAM163B, BRSK2, SYT7, AC009336.19, POLE, COL23A1, BRSK1, CHD5, STXBP5L, TGIF2LX, HOXD4, RPRD1A, ENO2, PROX1, CACNA1B, NEUROG3, KCNH8, HMGB3, CBLN1, VWA5B2, SULT4A1,
GDAP1, TUBB2B, ANP32BP3, ODC1, QSOX2, ADD2, CDCA8, SLC29A1, RAD21, RRAGC, SNRPCP15, SHISA7, NBPF4, FCF1P4, FOXO6, PHF8, ZMAT4, MAPT, KRTAP20-2, TFAP2D, ADAM22, NAXE, ASXL3, PPFIA4, RP11-958N24.2,
TMEM198, JPH3, SYN2, PCP4, NKX2-5, RP11-844P9.2, DNAJC6, CDKN2C, PARP1, SYN1, PPDPFL, SCML2, GLO1, TIMELESS, YBX2, ERI3, REC8, KRTAP5-3, MCM2, SARM1, KCNH4, UNC13A, HOXC10, SMARCD1, ILF3,
KCNC1, EN1, MARCKSL1, RP11-143E21.1, YJEFN3, LRRIQ4, DBH, WNK2, UNG, ANKRD13B, ADCY1, WASF1, TTBK1, CKMT1B, IGSF9, DLX4, PITX2, SLIT1, SOWAHA, GRM8, VENTXP3, CCDC92B, HOXD13, NKAIN1, MSH2,
MAGEC1, NASP, HPCAL4, SPHKAP, RHBDL3, FGG, MCM7, RP11-497H16.8, MCM4, CAMK2B, BPIFA2, JADE3, PPP5C, RHBDL1, CCDC178, DDX1, AC024937.6, SEMA6C, CLCA1, TCEAL2, OR51A9P, TPD52, RAB3IP, MARK1, DPYSL5,
ATF5, CARMIL3, TBX15, NONO, ESPN, NUP160, DDX11, ZBTB12, CERS6, GPR27, RMI2, BPIFB2, GDF1, CCDC177, MYB, NEURL1B, C4orf46, CKAP5, EML5, GRIN3A, GDI1, GSE1, KDM1A, CA8, LFNG

Transcription factor: BARX1 (BARX homeobox 1)
